Organism: Sus scrofa
Source: Gene Ontology annotations
Aspect: biological process
Evidence codes: IBA biological aspect of ancestor; IEA electronic annotation

Genes annotated directly (2):
- CYP1A2 (cytochrome P450 family 1 subfamily A member 2): involved in, IEA
- CYP2D6 (cytochrome P450 family 2 subfamily D member 6): involved in, IEA

Genes annotated directly: involved in, IBA (4):
CYP3A29 CYP3A22 CYP3A227 A0A8W4FKI0

Further genes annotated to more specific terms (3):
- ALKBH1 (alkB homolog 1, histone H2A dioxygenase)
- ALKBH7 (alkB homolog 7)
- JMJD6 (jumonji domain containing 6, arginine demethylase and lysine hydroxylase)

GO term: oxidative demethylation
The process of removing one or more methyl groups from a molecule, involving the oxidation (i.e. electron loss) of one or more atoms in the substrate.
Identifier: GO:0070989
Parent terms: is a demethylation
Child terms with annotated genes: oxidative RNA demethylation (3)
